Set: WDR35
Species: Homo sapiens
Database: Harmonizome dataset Pathway Commons Protein-Protein Interactions
Description: WD repeat domain 35. This gene encodes a member of the WD repeat protein family. WD repeats are minimally conserved regions of approximately 40 amino acids typically bracketed by gly-his and trp-asp (GH-WD), which may facilitate formation of heterotrimeric or multiprotein complexes. Members of this family are involved in a variety of cellular processes, including cell cycle progression, signal transduction, apoptosis, and gene regulation. Multiple alternatively spliced transcript variants encoding distinct isoforms have been found for this gene. Two patients with Sensenbrenner syndrome / cranioectodermal dysplasia (CED) were identified with mutations in this gene, consistent with a possible ciliary function.[provided by RefSeq, Sep 2010] (NCBI Entrez Gene Database, 57539)
Link: http://www.ncbi.nlm.nih.gov/gene/57539
Set type: interacting protein
Association: protein-protein associations from low-throughput or high-throughput protein-protein interaction data
Measurement: association by data aggregation

Genes (76):
- AKAP5 (A-kinase anchoring protein 5)
- ALYREF (Aly/REF export factor)
- ARHGAP35 (Rho GTPase activating protein 35)
- ARID1A (AT-rich interaction domain 1A)
- ARNT2 (aryl hydrocarbon receptor nuclear translocator 2)
- ATF7 (activating transcription factor 7)
- BCL11A (BCL11 transcription factor A)
- BCL6 (BCL6 transcription repressor)
- CACNA1A (calcium voltage-gated channel subunit alpha1 A)
- CSMD1 (CUB and Sushi multiple domains 1)
- CUL3 (cullin 3)
- DDX6 (DEAD-box helicase 6)
- DNAH9 (dynein axonemal heavy chain 9)
- DROSHA (drosha ribonuclease III)
- E2F3 (E2F transcription factor 3)
- EBF1 (EBF transcription factor 1)
- EHMT1 (euchromatic histone lysine methyltransferase 1)
- EIF2AK3 (eukaryotic translation initiation factor 2 alpha kinase 3)
- EIF4ENIF1 (eukaryotic translation initiation factor 4E nuclear import factor 1)
- ELF1 (E74 like ETS transcription factor 1)
- EPHB6 (EPH receptor B6)
- ERCC5 (ERCC excision repair 5, endonuclease)
- HCN1 (hyperpolarization activated cyclic nucleotide gated potassium channel 1)
- HCN2 (hyperpolarization activated cyclic nucleotide gated potassium and sodium channel 2)
- HCN3 (hyperpolarization activated cyclic nucleotide gated potassium channel 3)
- HCN4 (hyperpolarization activated cyclic nucleotide gated potassium channel 4)
- HDAC4 (histone deacetylase 4)
- HDAC5 (histone deacetylase 5)
- HDAC9 (histone deacetylase 9)
- HELZ2 (helicase with zinc finger 2)
- HNF1A (HNF1 homeobox A)
- HSF4 (heat shock transcription factor 4)
- IDI2 (isopentenyl-diphosphate delta isomerase 2)
- IQGAP1 (IQ motif containing GTPase activating protein 1)
- KDM2A (lysine demethylase 2A)
- KIF13B (kinesin family member 13B)
- KMT2B (lysine methyltransferase 2B)
- LPAR2 (lysophosphatidic acid receptor 2)
- LPAR4 (lysophosphatidic acid receptor 4)
- LSM1 (LSM1 homolog, mRNA degradation associated)
- MAPK8IP3 (mitogen-activated protein kinase 8 interacting protein 3)
- MED23 (mediator complex subunit 23)
- MTMR6 (myotubularin related protein 6)
- NCOR2 (nuclear receptor corepressor 2)
- NKRF (NFKB repressing factor)
- OLA1 (Obg like ATPase 1)
- OSBPL1A (oxysterol binding protein like 1A)
- PANX3 (pannexin 3)
- PARP12 (poly(ADP-ribose) polymerase family member 12)
- PCDH9 (protocadherin 9)
- PLPP3 (phospholipid phosphatase 3)
- POU2F3 (POU class 2 homeobox 3)
- PPARGC1A (PPARG coactivator 1 alpha)
- PRKAR1A (protein kinase cAMP-dependent type I regulatory subunit alpha)
- PRKAR1B (protein kinase cAMP-dependent type I regulatory subunit beta)
- PRKAR2A (protein kinase cAMP-dependent type II regulatory subunit alpha)
- PRKAR2B (protein kinase cAMP-dependent type II regulatory subunit beta)
- RAPGEF3 (Rap guanine nucleotide exchange factor 3)
- RAPGEF4 (Rap guanine nucleotide exchange factor 4)
- SAE1 (SUMO1 activating enzyme subunit 1)
- SENP7 (SUMO specific peptidase 7)
- SIN3A (SIN3 transcription regulator family member A)
- SMO (smoothened, frizzled class receptor)
- SPEN (spen family transcriptional repressor)
- SPTLC2 (serine palmitoyltransferase long chain base subunit 2)
- TBL1XR1 (TBL1X/Y related 1)
- TNFRSF8 (TNF receptor superfamily member 8)
- TRAF3IP3 (TRAF3 interacting protein 3)
- TRIB3 (tribbles pseudokinase 3)
- UBC (ubiquitin C)
- UTP6 (UTP6 small subunit processome component)
- WNK4 (WNK lysine deficient protein kinase 4)
- WNT16 (Wnt family member 16)
- YY1 (YY1 transcription factor)
- ZMYND8 (zinc finger MYND-type containing 8)
- ZNF443 (zinc finger protein 443)
